physiological umbilical hernia dermis
Mus musculus, Alliance of Genome Resources curated wild-type expression

Identifier: EMAPA:18405
Parent terms: is a dermis; part of physiological umbilical hernia
Aspect: anatomical structure

Genes expressed here (10):
- Nutf2 (nuclear transport factor 2): (TS23, RNA in situ) PMID:21267068
- Serpinb1b (serine (or cysteine) peptidase inhibitor, clade B, member 1b): (TS23, RNA in situ) PMID:21267068
- Atp6v1b1 (ATPase, H+ transporting, lysosomal V1 subunit B1): (TS23, RNA in situ) PMID:21267068
- Akr1c6 (aldo-keto reductase family 1, member C6): (TS23, RNA in situ) PMID:21267068
- Kit (Kit proto-oncogene receptor tyrosine kinase): (TS21, immunohistochemistry) PMID:7521281
- Erc2 (ELKS/RAB6-interacting/CAST family member 2): (TS23, RNA in situ) PMID:21267068
- Thy1 (thymus cell antigen 1, theta): (TS23, RNA in situ) PMID:21267068
- Gpx7 (glutathione peroxidase 7): (TS23, RNA in situ) PMID:21267068
- Fap (fibroblast activation protein): (TS23, RNA in situ) PMID:21267068
- Eif2b1 (eukaryotic translation initiation factor 2B, subunit alpha): (TS23, RNA in situ) PMID:21267068
